# cell junction

Organism: Homo sapiens
Source: COMPARTMENTS (Jensen lab), experiments channel; confidence from 1 to 5
Aspect: cellular component

A cellular component that forms a specialized region of connection between two or more cells, or between a cell and the extracellular matrix, or between two membrane-bound components of a cell, such as flagella.

Genes annotated directly (1):
- DNAJC18 (DnaJ heat shock protein family (Hsp40) member C18): confidence 3, HPA

Genes annotated directly: confidence 2, HPA (91):
FGFR2, IFI30, JUND, TDRKH, CHRD, N4BP3, MTFR1L, DDB2, ANK1, OSBP, TJP1, WRAP73, SPN, ARVCF, TNK1, C11orf52, YAP1, CTNNB1, CDK5RAP2, PKN2, SHKBP1, SLC5A6, CCDC66, MEPCE, CERCAM,
ERBIN, ZNF16, TMEM164, VPS13B, EPB41L2, RFC1, MEIOC, NMT1, MEF2B, GPATCH1, TCF7L2, FRS2, CADM1, FIBCD1, NACC1, ANKRA2, AFDN, MAP1S, JCAD, CRB3, TP73, CBY2, FIGN, DSP, NUMB,
DEPTOR, LMCD1, KDM4B, RALBP1, CYP20A1, IQGAP1, FAF1, ABI1, CCDC170, LDLRAD3, CTNND2, RPUSD1, CXADR, DCP2, NR2C1, NFIA, S100A14, PKP2, TRMT6, WDPCP, PARD3, MCRS1, FBLN7, MOAP1, PRR15,
CFAP418, FLVCR1, NRIP1, MAGI1, LRRC34, SMC5, SLC9A2, ARHGAP28, FAM13A, CGN, MEIS1, TJP2, DSC3, CBLL1, SLCO4A1, TP53BP2

Genes annotated directly: confidence 1, HPA (121):
ACOT13 AGGF1 AMOTL1 ANKRD45 AP2A2 ATP23 BASP1 BCAS2 BRSK1 CABLES2 CCDC85C CCNL2 CDH2 CDH3 CEP68 CHCHD7 CLDN2 CLIP4 CLMP CMTR2 COBL COBLL1 COPS4 COQ10B CTNNBIP1
CTXN1 CYBC1 DCAF13 DCTN6 DDB1 DDI2 DHRS7B DIP2B DPEP1 DSG2 EFCAB11 EFR3A ELMO3 ERCC4 ERGIC3 F11R FLT4 FZD2 GID8 GPR157 GTF2A2 GTF2F1 HIKESHI HOMER2 HOXC5
IGSF23 IMPDH1 ING5 ITGA2B JMY LAPTM4B LYSET MAPK15 METTL9 MIGA2 MIOS MLST8 MPP7 MVD MYBPC1 MYH9 MYO18A MYO1B NECTIN3 NLK NPNT NT5C3A OCLN PCLO PEAR1
PELI3 PGS1 PKP3 PLEKHA6 PLEKHA7 PLEKHG4 POLR3GL PPP1R13L PSMC1 PTPRJ RAB23 RAB25 RASAL1 RASSF4 RRP7A SHROOM2 SLC16A9 SLC23A3 SLC38A6 SLC9B2 SLX4 SMAGP SMPD2 SNRK SORL1
SPTBN2 SSBP4 SYNPO2L TCP1 TEDC2 TES TJP3 TMEM205 TPD52L1 TRIM38 TSR2 UBXN10 UTP15 VPS36 XRCC4 YWHAG ZDHHC5 ZFP90 ZNF236 ZNF276 ZNF688

Further genes annotated to more specific terms (121):
LIG4, GLRX3, TNS3, METTL27, TRAFD1, ERC1, PLAAT1, MYH7, IGFLR1, HSH2D, C2CD4B, DLGAP4, TRIM71, EIF2B2, ZNF277, KIF22, N4BP2, HENMT1, CNTD1, GIT1, RELN, TRIP6, RPL18A, ARL14EP, GCLM,
PLEC, GRK5, FAM222A, LASP1, COP1, REXO2, GPATCH2, ABCB4, LRCH4, GPBP1L1, UBOX5, LMLN, FCHSD2, RAET1E, ARL2, TUT7, MYH6, CARD6, PNMA1, TEKT2, TADA1, SDC1, ITGAV, SNX32, TAS2R42,
CORO2B, AHDC1, EXD3, NUP214, BCAR1, CCDC18, AJM1, ARHGAP4, PRICKLE1, PTK2, ITGB1, MYO5A, EBAG9, FHL2, VASP, ABCB1, TRPC7, ATP6V0A2, TMEM53, ZYX, F13A1, BSPRY, CCND3, LPP, RASAL2,
SORBS3, SRP68, DCAF6, SORBS1, USP40, TLN2, CDH1, ENAH, ZBTB8A, PWWP2A, PARVA, C11orf96, LRRC14, LIMA1, ARAP2, DENND1C, SLC4A7, SMIM11B, FCMR, FBXO28, SIKE1, TNC, AATF, PDLIM5, TLN1,
NAV1, C21orf58, AFAP1, SENP1, FERMT2, AMDHD1, PEAK1, ILK, PRAG1, ASCC2, MISP, ZNF185, PPFIA1, TATDN3, TIMCC, IRF2, PXN, LRRC7, RTN4R, TGFB1I1, PDLIM7

Identifier: GO:0030054
Parent terms: is a cellular anatomical structure
Child terms with annotated genes: anchoring junction (124)
